Her-2 Positive Breast Cancer
Homo sapiens, Harmonizome dataset DisGeNET Gene-Disease Associations

Link: https://www.disgenet.org/browser/0/1/0/C1699634
Set type: disease
Association: gene-disease associations curated from genetic association studies
Measurement: genetic association by data aggregation from genome-wide association and other genetic association studies

Genes (17):
CCK, MTOR, SRY, RPS6, IGF1R, ESR1, EPCAM, ALDH1A3, GDF2, ERBB2, MTDH, EGFR, BCL2, VEGFA, KRT19, PCNA, PGR
